Organism: Rattus norvegicus
Source: Gene Ontology annotations
Aspect: cellular component
Evidence codes: IBA biological aspect of ancestor; IDA direct assay; IEA electronic annotation; ISO sequence orthology; ISS sequence or structural similarity

Genes annotated directly (25):
- AABR07013776.1: located in, IEA
- Aspa (aspartoacylase): is active in, ISO
- Atp1a3 (ATPase Na+/K+ transporting subunit alpha 3): located in, IDA (part of oligodendrocyte) PMID:17960831
- Calm1 (calmodulin 1): is active in, IBA | located in, IDA PMID:19855925; IEA; ISO
- Calm2 (calmodulin 2): is active in, IBA | located in, IDA PMID:19855925; IEA; ISO
- Calm3 (calmodulin 3): is active in, IBA | located in, IDA PMID:19855925; IEA; ISO
- Calml3 (calmodulin-like 3): is active in, IBA | located in, IEA
- Cnp (2',3'-cyclic nucleotide 3' phosphodiesterase): is active in, IDA PMID:7884818 | located in, IDA (part of oligodendrocyte) PMID:17960831; IDA PMID:2423644; IEA; ISO
- Dpysl2 (dihydropyrimidinase-like 2): located in, IDA (part of oligodendrocyte) PMID:17960831
- Ermn (ermin): is active in, IBA | located in, IEA; ISO
- Gdi1 (GDP dissociation inhibitor 1): located in, IDA (part of oligodendrocyte) PMID:17960831
- Glul (glutamate-ammonia ligase): located in, IDA (part of oligodendrocyte) PMID:17960831
- Gnao1 (G protein subunit alpha o1): located in, IDA (part of oligodendrocyte) PMID:17960831
- Gpm6b (glycoprotein m6b): is active in, IBA
- Gsn (gelsolin): located in, IDA (part of oligodendrocyte) PMID:17960831
- Hsp90aa1 (heat shock protein 90 alpha family class A member 1): is active in, IBA | located in, IDA (part of oligodendrocyte) PMID:17960831
- Mbp: located in, IDA (part of oligodendrocyte) PMID:17960831; IDA PMID:19855925; IEA; ISO
- Myo1d (myosin ID): located in, IDA (part of oligodendrocyte) PMID:17960831; ISS (part of peripheral nervous system); IEA; ISO
- Plec (plectin): is active in, ISO
- Plp1 (proteolipid protein 1): is active in, IBA | located in, IDA (part of oligodendrocyte) PMID:17960831; IEA; ISO
- Pmp2: located in, IEA
- Prxl2b (peroxiredoxin like 2B): located in, IDA (part of oligodendrocyte) PMID:20950588; IEA; ISO
- Septin8 (septin 8): located in, IDA (part of oligodendrocyte) PMID:17960831
- Sirt2 (sirtuin 2): located in, IDA PMID:17344398; IDA (part of oligodendrocyte) PMID:17960831; ISS; IEA; 1 more
- Tuba1a (tubulin, alpha 1A): located in, IDA (part of oligodendrocyte) PMID:17960831

Genes annotated directly: located in, ISO (11):
Bcl2, Ca13, Cntn2, Gjc2, Gjc3, Serinc5, Tubb3, Tubb4a, Tubb4b, Tubb5, Tubb6

Genes annotated directly: located in, IEA; ISO (6):
- Clcn2 (chloride voltage-gated channel 2)
- Mag (myelin-associated glycoprotein)
- Tspan2 (tetraspanin 2)
- Erbb2 (erb-b2 receptor tyrosine kinase 2)
- Pllp (plasmolipin)
- Ca2 (carbonic anhydrase 2)

Further genes annotated to more specific terms (24):
Akr1b1, Anxa2, Cd59b, Cdh1, Cldn19, Cldn5, Dlg1, Exoc4, Itgb1, Jam3, Llgl1, Mal, Marveld2, Mpdz, Myoc, Ncmap, Pals1, Pard3, Pmp22, Prkci, Prkcz, Pten, Scrib, Stx4

GO term: myelin sheath
An electrically insulating fatty layer that surrounds the axons of many neurons. It is an outgrowth of glial cells: Schwann cells supply the myelin for peripheral neurons while oligodendrocytes supply it to those of the central nervous system.
Identifier: GO:0043209
Parent terms: is a cellular anatomical structure
Child terms with annotated genes: myelin sheath abaxonal region (9); myelin sheath adaxonal region (6); compact myelin (21); lateral loop (7)
